Disease: inflammatory bowel disease
Species: Caenorhabditis elegans
Database: Alliance of Genome Resources disease annotations
Description: An intestinal disease characterized by inflammation located in all parts of digestive tract.
Identifier: DOID:0050589
Synonyms: inflammatory bowel diseases
Parent terms: is a gastroenteritis; is a intestinal disease
Child terms with annotated genes: colitis (101); inflammatory bowel disease 10 (2); inflammatory bowel disease 12 (1); inflammatory bowel disease 13 (11); Crohn's disease (90); Neonatal Inflammatory Skin and Bowel Disease (2)
Evidence codes: IEA electronic annotation

Associated genes (26):
- anoh-1 (Anoctamin): implicated via orthology, IEA based on ANO6 (Hsa)
- atf-2 (Transcription factor atf-2): implicated via orthology, IEA based on Nfil3 (Mmu)
- frm-1 (Moesin/ezrin/radixin homolog 1): implicated via orthology, IEA based on cora (Dme)
- gst-10 (Glutathione S-transferase P 10;glutathione transferase): implicated via orthology, IEA based on GSTM1 (Hsa)
- gst-23 (Glutathione S-transferase): implicated via orthology, IEA based on GSTM1 (Hsa)
- hsp-3 (Heat shock 70 kDa protein C): marker via orthology, IEA based on HSPA5 (Hsa)
- hsp-4 (Endoplasmic reticulum chaperone BiP homolog;Heat shock 70 kDa protein D): marker via orthology, IEA based on HSPA5 (Hsa)
- mom-4 (Mitogen-activated protein kinase kinase kinase mom-4): implicated via orthology, IEA based on Map3k7 (Mmu)
- mthf-1 (putative methylenetetrahydrofolate reductase (NADPH)): implicated via orthology, IEA based on MTHFR (Hsa)
- pvf-1 (Platelet-derived growth factor (PDGF) family profile domain-containing protein): marker via orthology, IEA based on PDGFB (Hsa)
- rab-11.1 (Ras-related protein rab-11.1): implicated via orthology, IEA based on Rab11 (Dme)
- rab-11.2 (Ras-related protein Rab-25): implicated via orthology, IEA based on Rab11 (Dme)
- rnt-1 (Runt-related transcription factor rnt-1): implicated via orthology, IEA based on Runx3 (Mmu)
- smf-1 (NRAMP-like transporter smf-1): implicated via orthology, IEA based on SLC11A1 (Hsa)
- smf-2 (NRAMP-like transporter smf-2): implicated via orthology, IEA based on SLC11A1 (Hsa)
- smf-3 (NRAMP-like transporter smf-3): implicated via orthology, IEA based on SLC11A1 (Hsa)
- srp-2 (Serpin domain-containing protein): implicated via orthology, IEA based on AGT (Hsa)
- srp-6 (Serpin domain-containing protein): implicated via orthology, IEA based on AGT (Hsa)
- srp-7 (Serpin domain-containing protein): implicated via orthology, IEA based on AGT (Hsa)
- srp-8 (Serpin domain-containing protein): implicated via orthology, IEA based on AGT (Hsa)
- sta-1 (Signal transducer and activator of transcription 1): implicated via orthology, IEA based on Stat3 (Mmu)
- T01D3.6 (IgGFc-binding protein-like): implicated via orthology, IEA based on Muc2 (Mmu)
- vms-1 (tRNA endonuclease vms-1): implicated via orthology, IEA based on VMS1 (Sce)
- vps-34 (Phosphatidylinositol 3-kinase catalytic subunit type 3): implicated via orthology, IEA based on pik3c3 (Dre)
- xbp-1 (X-box-binding protein 1): implicated via orthology, IEA based on Xbp1 (Mmu)
- Y105C5A.24 (Protein kinase domain-containing protein): implicated via orthology, IEA based on Map3k7 (Mmu)

Further genes annotated to more specific terms (139):
- aagr-2 (P-type domain-containing protein)
- acr-10 (AcetylCholine Receptor)
- acr-11 (AcetylCholine Receptor)
- acr-14 (AcetylCholine Receptor)
- acr-15 (Acetylcholine receptor subunit alpha-type acr-15)
- acr-16 (Acetylcholine receptor subunit alpha-type acr-16)
- acr-19 (AcetylCholine Receptor)
- acr-25 (AcetylCholine Receptor)
- acr-7 (Acetylcholine receptor subunit alpha-type acr-7)
- acr-9 (AcetylCholine Receptor)
- adm-4 (Disintegrin and metalloproteinase domain-containing protein 17 homolog)
- akt-1 (Serine/threonine-protein kinase akt-1)
- akt-2 (Serine/threonine-protein kinase akt-2)
- aqp-1 (Aquaporin)
- aqp-2 (Aquaporin-9)
- aqp-3 (Aquaporin-3)
- aqp-7 (Aquaporin-9)
- aqp-8 (Aquaporin-9)
- argn-1 (Arginase)
- arr-1 (Beta-arrestin arr-1)
- asic-1 (Degenerin-like protein asic-1)
- asic-2 (Degenerin-like protein asic-2)
- atg-16.1 (Autophagic-related protein 16.1)
- atg-16.2 (Autophagic-related protein 16.2)
- atp-1 (ATP synthase subunit alpha, mitochondrial)
- B0205.4 (L-Fucosyltransferase)
- bli-3 (Dual oxidase 1)
- C05C9.1 (BPI2 domain-containing protein)
- C06G1.1 (Lipid-binding serum glycoprotein C-terminal domain-containing protein)
- cah-5 (Putative carbonic anhydrase 5)
- cah-6 (Carbonic anhydrase)
- ced-9 (Apoptosis regulator ced-9)
- cki-2 (Cyclin-dependent kinase inhibitor domain-containing protein)
- ckr-1 (G-protein coupled receptors family 1 profile domain-containing protein)
- ckr-2 (G-protein coupled receptors family 1 profile domain-containing protein)
- cle-1 (Collagen alpha-1(XVIII) chain;Endostatin domain-containing protein;Fibronectin type-III domain-containing protein)
- ctl-1 (Catalase-2)
- ctl-2 (Peroxisomal catalase 1)
- ctl-3 (Catalase)
- cyp-13A1 (Putative cytochrome P450 CYP13A1)
- cyp-13A10 (Putative cytochrome P450 CYP13A10)
- cyp-13A11 (Cytochrome P450)
- cyp-13A12 (Cytochrome P450)
- cyp-13A2 (Putative cytochrome P450 CYP13A2)
- cyp-13A3 (Putative cytochrome P450 CYP13A3)
- cyp-13A4 (Putative cytochrome P450 CYP13A4)
- cyp-13A5 (Putative cytochrome P450 CYP13A5)
- cyp-13A6 (Putative cytochrome P450 CYP13A6)
- cyp-13A7 (Putative cytochrome P450 CYP13A7)
- cyp-13A8 (Putative cytochrome P450 CYP13A8)
- cyp-13B1 (Putative cytochrome P450 cyp-13B1)
- cyp-13B2 (Cytochrome P450)
- cyp-25A3 (Cytochrome P450)
- cyp-25A4 (Cytochrome P450)
- cyp-44A1 (putative cytochrome P450 CYP44)
- daf-2 (Insulin-like receptor subunit beta;Protein kinase domain-containing protein;receptor protein-tyrosine kinase)
- dbl-1 (Protein dbl-1)
- deg-1 (Degenerin deg-1)
- del-1 (Amiloride-sensitive sodium channel subunit alpha;Degenerin del-1)
- del-4 (Amiloride-sensitive sodium channel)
- dhrr-1 (G_PROTEIN_RECEP_F2_4 domain-containing protein)
- duox-2 (NAD(P)H oxidase (H2O2-forming))
- eat-2 (Neuronal acetylcholine receptor subunit eat-2)
- elt-1 (GATA-type domain-containing protein;Transcription factor elt-1)
- F25D1.3 (Interleukin-17)
- F58F12.1 (ATP synthase subunit delta, mitochondrial)
- F59F5.3 (Protein kinase domain-containing protein)
- gpa-16 (Guanine nucleotide-binding protein alpha-16 subunit)
- gpx-3 (Glutathione peroxidase 3)
- hmg-1.2 (High mobility group protein 1.2)
- hsf-1 (Heat shock transcription factor hsf-1)
- hsp-110 (Heat shock protein 110)
- K03B8.6 (uncharacterized protein)
- klo-1 (Glycoside hydrolase family 1 protein)
- klo-2 (Glycoside hydrolase family 1 protein)
- let-23 (Receptor tyrosine-protein kinase let-23;receptor protein-tyrosine kinase)
- let-756 (Protein let-756)
- mec-10 (Degenerin mec-10)
- mec-4 (Degenerin mec-4)
- mec-6 (Mechanosensory abnormality protein 6)
- mif-1 (L-dopachrome isomerase)
- mlt-7 (Peroxidase mlt-7 light chain)
- mpk-1 (Mitogen-activated protein kinase mpk-1)
- msh-2 (DNA mismatch repair proteins mutS family domain-containing protein)
- mtrr-1 (Methionine synthase reductase)
- ocr-1 (ANK_REP_REGION domain-containing protein;Ion transport domain-containing protein)
- ocr-4 (Ion transport domain-containing protein)
- oct-1 (Organic cation transporter 1)
- oct-2 (Major facilitator superfamily (MFS) profile domain-containing protein)
- osm-9 (Ion transport domain-containing protein)
- pat-2 (Integrin alpha pat-2)
- pbrm-1 (Bromo domain-containing protein;HMG box domain-containing protein)
- pgp-1 (Multidrug resistance protein pgp-1)
- pgp-12 (P-GlycoProtein related)
- pgp-14 (P-glycoprotein 14)
- pgp-2 (ABC-type xenobiotic transporter)
- pgp-3 (Multidrug resistance protein pgp-3)
- pgp-4 (P-GlycoProtein related)
- pgp-5 (P-GlycoProtein related)
- pgp-6 (P-GlycoProtein related)
- pgp-7 (P-GlycoProtein related)
- pgp-8 (P-GlycoProtein related)
- pgp-9 (P-GlycoProtein related)
- poml-1 (PON (paraoxonase) and MEC-6 Like)
- poml-2 (Arylesterase)
- poml-3 (SMP-30/Gluconolactonase/LRE-like region domain-containing protein)
- poml-4 (Arylesterase)
- ptpn-22 (Protein-tyrosine-phosphatase)
- rho-1 (Ras-like GTP-binding protein rhoA)
- skn-1 (BZIP domain-containing protein;Protein skinhead-1)
- sknr-1 (BZIP domain-containing protein)
- skpo-1 (Peroxidase skpo-1)
- skpo-2 (peroxidase)
- slo-1 (BK channel;Calcium-activated potassium channel slo-1)
- snf-9 (Sodium-dependent nutrient amino acid transporter 1)
- T19C3.5 (LBP/BPI/CETP family protein)
- T22F7.1 (Major facilitator superfamily (MFS) profile domain-containing protein)
- tkr-2 (G-protein coupled receptors family 1 profile domain-containing protein)
- tol-1 (TIR domain-containing protein)
- ugt-37 (glucuronosyltransferase)
- ugt-39 (glucuronosyltransferase)
- ugt-40 (glucuronosyltransferase)
- ugt-41 (glucuronosyltransferase)
- ugt-42 (glucuronosyltransferase)
- ugt-52 (glucuronosyltransferase)
- ugt-61 (UDP-glucuronosyltransferase)
- ugt-62 (UDP-glucuronosyltransferase)
- unc-105 (Degenerin-like protein unc-105)
- unc-8 (Degenerin unc-8)
- vab-1 (Ephrin receptor 1)
- ver-1 (Protein ver-1)
- ver-3 (Tyrosine-protein kinase receptor ver-3)
- ver-4 (Tyrosine-protein kinase receptor ver-4)
- W01C8.5 (DM13 domain-containing protein)
- ZC513.2 (Lipid-binding serum glycoprotein C-terminal domain-containing protein)
- zmp-2 (Matrix metalloproteinase-B)
- zmp-3 (Matrix metalloproteinase-C)
- zmp-5 (Peptidase metallopeptidase domain-containing protein)
- zmp-6 (Peptidase metallopeptidase domain-containing protein)
